Organism: Macaca mulatta
Source: Gene Ontology annotations
Aspect: molecular function
Evidence codes: IBA biological aspect of ancestor; IEA electronic annotation

Genes annotated directly (1):
- PTPMT1 (protein tyrosine phosphatase mitochondrial 1): enables, IBA; IEA

GO term: phosphatidylglycerophosphatase activity
Catalysis of the reaction: phosphatidylglycerophosphate + H2O = phosphatidylglycerol + phosphate.
Identifier: GO:0008962
Parent terms: is a phosphatase activity
